MP:0002894 abnormal otolith morphology
Mus musculus, Enrichr library MGI Mammalian Phenotype 2017

Set type: genes associated with a phenotype

Genes (13):
- Pcdh15 (protocadherin 15)
- Cdh23 (cadherin related 23 (otocadherin))
- Oc90 (otoconin 90)
- KCNE1B
- Otog (otogelin)
- Kcnq1 (potassium voltage-gated channel, subfamily Q, member 1)
- Zeb1 (zinc finger E-box binding homeobox 1)
- Atg4b (autophagy related 4B, cysteine peptidase)
- Bloc1s6 (biogenesis of lysosomal organelles complex-1, subunit 6, pallidin)
- Tmc1 (transmembrane channel-like gene family 1)
- Slc26a4 (solute carrier family 26, member 4)
- Slc30a4 (solute carrier family 30 (zinc transporter), member 4)
- Ap3d1 (adaptor-related protein complex 3, delta 1 subunit)
